GO term: acetylcholine receptor inhibitor activity
Species: Xenopus tropicalis
Database: Gene Ontology annotations
Description: Binds to and stops, prevents or reduces the activity of an acetylcholine receptor.
Identifier: GO:0030550
Parent terms: is a signaling receptor inhibitor activity; is a acetylcholine receptor regulator activity
Aspect: molecular function
Evidence codes: IBA biological aspect of ancestor

Genes annotated directly (1):
- lypd6 (LY6/PLAUR domain containing 6): enables, IBA
